RNA surveillance
Xenopus tropicalis, Gene Ontology annotations

A process that identifies and degrades defective or aberrant RNAs.

Identifier: GO:0071025
Synonyms: aberrant RNA catabolic process; RNA quality control
Parent terms: is a RNA catabolic process
Child terms with annotated genes: nuclear RNA surveillance (18); tRNA surveillance (7)
Aspect: biological process
Evidence codes: IEA electronic annotation

Genes annotated directly (1):
- pelo (pelota homolog): acts upstream of or within, IEA

Further genes annotated to more specific terms (18):
- dis3 (DIS3 homolog, exosome endoribonuclease and 3'-5' exoribonuclease)
- exosc10 (exosome component 10)
- exosc2 (exosome component 2)
- exosc3 (exosome component 3)
- exosc4 (exosome component 4)
- exosc5 (exosome component 5)
- exosc6 (exosome component 6)
- exosc7 (exosome component 7)
- exosc8 (exosome component 8)
- exosc9 (exosome component 9)
- ints12 (integrator complex subunit 12)
- ints13 (integrator complex subunit 13)
- ints14 (integrator complex subunit 14)
- ints6 (integrator complex subunit 6)
- ints6l (integrator complex subunit 6 like)
- ints9 (integrator complex subunit 9)
- wdr82 (WD repeat domain 82)
- zcchc7 (zinc finger, CCHC domain containing 7)
